Relations of Homo sapiens LOX in curated interaction databases, through Pathway Commons

LOX interacts with ADAMTSL4 (IntAct) [PMID 29758265]; AGPS (BioGRID) [PMID 31536960]; ALG13 (BioGRID) [PMID 33961781]; ARNT (BioGRID) [PMID 33961781]; ATOX1 (IntAct) [PMID 31932435]; ATP5F1C (BioGRID) [PMID 31536960]; ATP6V1A (BioGRID) [PMID 31536960]; ATP7A (IntAct) [PMID 31932435]; C1QA (BioGRID) [PMID 33961781]; CBL (BioGRID) [PMID 24167568]; CD2AP (BioGRID) [PMID 24167568]; COL1A1 (IntAct) [PMID 21690299]; COL1A2 (IntAct) [PMID 21690299]; COL3A1 (IntAct) [PMID 21690299]; DDX39A (BioGRID) [PMID 32393512]; DHDDS (BIND/BioGRID/HPRD) [PMID 15110773]; DPT (HPRD) [PMID 8082810]; EFEMP2 (IntAct/DIP) [PMID 19570982, 19855011]; ELN (IntAct/BioGRID/HPRD) [PMID 6912069, 12686141, 19570982]; FBLN5 (IntAct) [PMID 19570982, 25118846]; FBN1 (IntAct) [PMID 19570982]; FN1 (IntAct) [PMID 21690299]; GATAD2B (IntAct) [PMID 25118846]; GTPBP1 (BioGRID) [PMID 33961781]; H1-1 (BioGRID) [PMID 12686141].
LOX interacts with H1-5 (HPRD) [PMID 12686141]; H2BC11 (HPRD) [PMID 12686141]; H2BC21 (BioGRID) [PMID 12686141]; HSPA1A (IntAct) [PMID 21536655]; HSPA1B (IntAct) [PMID 21536655]; HSPA5 (BioGRID) [PMID 33961781]; IQCB1 (IntAct/BioGRID) [PMID 21565611]; JTB (BioGRID) [PMID 31536960]; KIF20A (BioGRID) [PMID 31586073]; MAD2L2 (IntAct/BioGRID) [PMID 29656893]; MDC1 (IntAct) [PMID 25118846]; MEMO1 (IntAct) [PMID 25118846]; MRE11 (BioGRID) [PMID 24882580]; MYC (IntAct) [PMID 21150319]; N4BP2L2 (BioGRID) [PMID 33961781]; NDUFB8 (BioGRID) [PMID 31536960]; PA2G4 (IntAct) [PMID 25118846]; PDE7A (BioGRID) [PMID 33961781]; PDP1 (BioGRID) [PMID 33961781]; PTPRK (IntAct/BioGRID) [PMID 21690299]; RAF1 (BioGRID) [PMID 22438909, 36244648]; RNF4 (BioGRID) [PMID 29180619]; SH3KBP1 (BioGRID) [PMID 24167568]; SOS2 (IntAct) [PMID 25118846]; SOX2 (IntAct/BioGRID) [PMID 23667531].
LOX interacts with TFAP2C (IntAct) [PMID 24835590]; TGOLN2 (BioGRID) [PMID 35696571]; TTC19 (BioGRID) [PMID 33961781]; UXT (IntAct) [PMID 28106301]; VWA8 (BioGRID) [PMID 33961781].